GO term: xylitol catabolic process
Species: Drosophila melanogaster
Database: Gene Ontology annotations
Description: The chemical reactions and pathways resulting in the breakdown of xylitol, a five-carbon sugar alcohol derived from xylose by reduction of the carbonyl group.
Identifier: GO:0051160
Synonyms: L-xylitol breakdown; L-xylitol catabolism; L-xylitol degradation
Parent terms: is a pentitol catabolic process; is a xylitol metabolic process
Aspect: biological process
Evidence codes: ISS sequence or structural similarity

Genes annotated directly (1):
- Sodh1 (Sorbitol dehydrogenase 1): involved in, ISS
